# Resting Tremor

Organism: Homo sapiens
Source: DisGeNET, all sources
Class: Sign or Symptom

Score 0.3 or more (9):
- ACHE (acetylcholinesterase (Yt blood group))
- ADORA2A (adenosine A2a receptor)
- ADRB2 (adrenoceptor beta 2)
- ATP7A (ATPase copper transporting alpha)
- CHRM4 (cholinergic receptor muscarinic 4)
- CYP2D6 (cytochrome P450 family 2 subfamily D member 6 (gene/pseudogene))
- HTR1A (5-hydroxytryptamine receptor 1A)
- SCN8A (sodium voltage-gated channel alpha subunit 8)
- TRH (thyrotropin releasing hormone)

Score 0.1 to 0.3 (39):
GBA1, MAPT, SNCA, LRRK2, ADCY5, ADH1C, SLC25A4, ATP1A3, DNMT1, EIF4G1, FMR1, GLUD2, MECP2, NR4A2, PODXL, POLG, ATXN2, ATXN8OS, TAF1, TBP, SYNJ1, CACNA1G, SNCAIP, DNAJC6, ATP6AP2,
MICU1, POLG2, MAN1B1, DNAJC13, GIGYF2, COQ2, RRM2B, CHCHD2, VPS13C, VPS35, TWNK, PINK1, OPA3, RAB39B

Score below 0.1, mostly text-mined (9):
SLC6A3, DRD2, DRD3, HTR2A, HTR2C, PRKN, PRKRA, SPG11, C9orf72

UMLS: C0234379
